GO term: vagus nerve development
Species: Mus musculus
Database: Gene Ontology annotations
Description: The process whose specific outcome is the progression of the vagus nerve over time, from its formation to the mature structure. This nerve is primarily sensory but also has visceromotor components. It originates in the brain stem and controls many autonomic functions of the heart, lungs, stomach, pharynx, larynx, trachea, esophagus and other gastrointestinal tract components. It controls some motor functions such as speech. The sensory branches mediate sensation from the pharynx, larynx, thorax and abdomen; it also innervates taste buds in the epiglottis.
Identifier: GO:0021564
Synonyms: cranial nerve X development
Parent terms: is a cranial nerve development; part of preganglionic parasympathetic fiber development
Child terms with annotated genes: vagus nerve morphogenesis (2)
Aspect: biological process
Evidence codes: IMP mutant phenotype

Genes annotated directly (1):
- Nav2 (neuron navigator 2): acts upstream of or within, IMP (results in development of vagal nerve trunk) PMID:20184720

Further genes annotated to more specific terms (2):
Plxna4, Tbx1
